Organism: Homo sapiens
Source: Gene Ontology annotations
Aspect: biological process
Evidence codes: IBA biological aspect of ancestor; IDA direct assay; IEA electronic annotation; IMP mutant phenotype; ISS sequence or structural similarity

Genes annotated directly (23):
- CD34 (CD34 molecule): involved in, IMP PMID:9815891
- CR1 (complement C3b/C4b receptor 1 (Knops blood group)): acts upstream of or within, IDA (occurs in T cell) PMID:16360013
- FOXP3 (forkhead box P3): involved in, IDA PMID:15466453; IMP PMID:16873067; IDA PMID:17360565; IDA PMID:17377532; 2 more
- GBP1 (guanylate binding protein 1): involved in, IMP (occurs in lymphocyte) PMID:24337748
- GPR174 (G protein-coupled receptor 174): involved in, IDA PMID:29457279
- HAVCR2 (hepatitis A virus cellular receptor 2): involved in, IDA PMID:26492563; IEA
- HDAC7 (histone deacetylase 7): involved in, IDA PMID:17360565
- HOMER2 (homer scaffold protein 2): involved in, IMP PMID:18218901
- HOMER3 (homer scaffold protein 3): involved in, IMP PMID:18218901
- KAT5 (lysine acetyltransferase 5): involved in, IDA PMID:17360565
- LAPTM5 (lysosomal protein transmembrane 5): involved in, IEA; ISS (part of helper T cell; part of spleen) PMID:8661146
- LILRB4 (leukocyte immunoglobulin like receptor B4): involved in, IDA PMID:18420485
- MIR181C (microRNA 181c): acts upstream of, IDA (occurs in T cell; occurs in CD4-positive helper T cell) PMID:21112091
- NAV3 (neuron navigator 3): involved in, IMP PMID:16166283
- NR1H4 (nuclear receptor subfamily 1 group H member 4): involved in, IEA
- PRKACA (protein kinase cAMP-activated catalytic subunit alpha): involved in, ISS PMID:29457279
- PRNP (prion protein (Kanno blood group)): involved in, ISS; IEA
- PTPRC (protein tyrosine phosphatase receptor type C): involved in, ISS (occurs in T cell; occurs in membrane raft); IEA
- TBX21 (T-box transcription factor 21): involved in, ISS; IEA
- TNFAIP3 (TNF alpha induced protein 3): involved in, IMP PMID:18223652
- VSIG4 (V-set and immunoglobulin domain containing 4): involved in, IEA; IBA
- XCL1 (X-C motif chemokine ligand 1): involved in, IDA PMID:10887101
- ZFP36 (ZFP36 zinc finger CCCH-type): involved in, ISS; IEA

GO term: negative regulation of interleukin-2 production
Any process that stops, prevents, or reduces the frequency, rate, or extent of interleukin-2 production.
Identifier: GO:0032703
Synonyms: down regulation of interleukin-2 production; down-regulation of interleukin-2 production; downregulation of interleukin-2 production; negative regulation of IL-2 production
Parent terms: is a negative regulation of cytokine production; is a regulation of interleukin-2 production
Regulates: negatively regulates interleukin-2 production
